Organism: Caenorhabditis elegans
Source: WormEnrichr library GO Biological Process GeneRIF
Set type: genes linked to the term through PubMed papers that mention both

Genes (132):
dpy-30 lin-15A cdk-8 syp-4 skpo-1 ccm-3 par-1 unc-16 bub-3 abi-1 bub-1 arf-5 hmp-2 zif-1 myrf-2 dpy-26 erm-1 his-24 unc-51 npp-5 pat-4 ify-1 fbf-1 lrk-1 daf-16
sup-17 par-5 lin-56 vps-39 poml-1 wdr-23 fbf-2 unc-89 tsp-14 egg-4 jamp-1 inpp-5K lam-3 lect-2 rab-7 ctn-1 syp-1 skn-1 htz-1 ubc-18 scpl-1 mig-5 ced-3 lim-9 wrm-1
dat-1 glb-5 dpy-28 snpc-4 gld-2 cyk-4 smcl-1 lgg-2 wts-1 npp-14 unc-112 rep-1 air-2 unc-101 tsp-12 syp-3 hpl-1 let-23 knl-1 xrep-4 pch-2 rab-5 myrf-1 sad-1 unc-41
vab-10 pdl-1 pph-6 mdf-1 par-4 let-92 sys-1 lin-7 ooc-5 paxt-1 syp-2 unc-2 spdl-1 hpl-2 cki-1 zen-4 dyb-1 hlh-30 tcc-1 dsh-2 let-721 unc-6 strd-1 mig-10 plk-1
pop-1 tbc-2 lgl-1 npp-19 egg-5 vpr-1 lin-3 hmp-1 hsp-1 etc-1 mec-8 wve-1 zhp-3 hsp-16.2 let-99 mpz-1 dys-1 dpy-27 lin-35 rab-3 pig-1 mec-4 lgg-1 agef-1 dlc-1
arx-7 xrn-2 smn-1 slo-1 mec-6 eff-1 unc-23

Gene list: protein complex localization (GO:0031503)
